Organism: Canis lupus familiaris
Source: Gene Ontology annotations
Aspect: biological process
Evidence codes: IEA electronic annotation

Genes annotated directly (2):
- MTF2 (metal response element binding transcription factor 2): involved in, IEA
- TIGD5 (tigger transposable element derived 5): involved in, IEA

Further genes annotated to more specific terms (4):
HES5 COBL OSR1 IRX3

GO term: segment specification
The process in which segments assume individual identities; exemplified in insects by the actions of the products of the homeotic genes.
Identifier: GO:0007379
Parent terms: is a pattern specification process; part of segmentation
Child terms with annotated genes: somite specification (1); specification of nephron tubule identity (3)
